Organism: Homo sapiens
Source: GenCC gene-disease validity submissions

Genes (1):
- COMP (cartilage oligomeric matrix protein): strong (autosomal dominant, Labcorp Genetics (formerly Invitae)) PMID:12024046 PMID:12483304; supportive (autosomal dominant, Orphanet) PMID:20301302

Disease: multiple epiphyseal dysplasia type 1
Identifier: MONDO:0007561
